Organism: Homo sapiens
Source: ChEA3 tissue library, breast
Content: genes co-expressed with the factor in samples of this tissue

Co-expressed genes (299):
OR2AT2P, OR7G15P, SLCO3A1, OR5D3, MIPEPP2, MTND6P1, OR4S2, AC008173.1, RP11-703P11.1, RPS15AP7, PIGPP2, RP11-468N14.6, PRSS58, OR4C50P, OR10AB1P, RPA2P2, C11orf42, OR9M1P, RP11-432M8.1, RP11-548K12.12, GAPDHP34, RP1-127L4.10, OR10J1, CIMIP7, ATG3P1,
OR13C7, OR4C2P, RP11-30P21.2, OR52H2P, MTCO2P6, MIX23P2, RP11-147B8.1, AMELY, FDPSP6, OR2M7, RCVRN, OR2AM1P, UBQLN3, C16orf90, CTD-2533K21.3, MT1JP, SIGLEC7, CTD-2620I22.2, OR2S2, TPM3P3, USF2, GPR6, RP11-235D19.4, KCNJ18, RPS23P1,
OR4D2, RP11-308N19.5, RP11-125H8.1, DNAJC19P9, OR7G3, IGLV8OR8-1, RP11-40H19.1, RP11-611O2.2, OR8T1P, LHX5, HSPD1P14, RP11-632K21.3, RNF157, PTTG2, CCDC70, OR1L6, RP11-548K12.13, RP11-558F24.2, OR7E148P, RBM17P3, RP11-456N14.6, OR52Z1, OR11H4, CFAP65, BMS1P21,
OR4D1, DUSP26, HK2P1, ABHD17AP4, RP11-494M8.1, TSKS, AP004289.2, OR2T34, NAB2, FSHB, RTL1, HROB, OR10J8P, OR10J3, COX6CP2, OR2F1, BTF3P11, RBM22P12, OR3A1, RP11-747I9.1, RP11-384B12.2, ENO4, RP11-265B8.5, NRXN1, OR4D7P,
GGT7, CACYBPP1, KCTD8, AC006026.9, DLG4, RP11-560I19.2, OR1J1, OR52N4, RP1-142F18.2, GPR45, TAAR8, RP11-735A19.2, SLC16A6P1, EEF1A1P32, SLC10A4, NDUFS8, CTNND2, CCDC60, KDM4E, CYP26A1, RP11-368M16.10, OR7C2, FAM27E3, GJA8, DUX4L4,
C22orf31, OR2D2, OR7A3P, FOXB2, CTD-2613O8.1, KCNG2, AC108938.5, SIGLEC17P, NPM1P10, IFITM5, PITPNM2, NYAP1, CTD-2290P7.1, RP11-178D12.2, RP11-452K12.6, RPL7P34, MRPS11P1, BHLHE22, GTF3AP1, CAMKV, BRD7P2, CNGA2, ZNF736P9Y, HMX3, CACNA1I,
CTD-2270N23.1, NDFIP1P1, CTD-2054N24.1, SYT2, RABEPKP1, HNRNPCP3, RPSAP44, AP1B1P1, ASIC5, SPRR2B, RP11-306K13.1, EEF1A1P33, NPM1P17, PGAM1P5, PGAM2, FAM186B, KLF7, OR52K3P, CH507-210P18.3, RP11-173G21.1, KLF7P1, RP11-69L16.5, ULBP3, AC092573.2, OR52U1P,
ADRA1A, MAP2K4P1, ARMC12, VEZF1P1, R3HDM2P2, OR10J2P, HNRNPCP7, C1QL4, FEV, NAP1L5, SSU72L6, RP11-6L6.2, SERTM1, CCL15, TTC9B, TRPM3, ARMH4, FEZF1, SPATC1, TRAV13-2, ACOD1, OR52E8, KCNQ4, OR51D1, AC115115.4,
SAP18P2, CRYBA1, RP11-341A11.3, OR8C1P, PRKACG, AAAS, MTCO1P31, OR2AT1P, KCNMB2, RP11-973N13.2, KLF16, RP11-249L12.1, MTCO1P6, OR2T6, SPRR2F, OR52E5, IGHV1OR15-9, RPL7AP6, TGFB1, AC012497.2, RP4-576H24.4, RP11-358N4.3, MT1M, LSM7, AKAP3,
GRIK4, PPP1R2B, CD2BP2, AC005559.3, TCP11X3P, RP11-134E15.2, RP3-348I23.3, LRFN1, SALL4P1, ISL2, RP11-497J7.1, RHOH, CHTF8P1, OR2T3, SST, ABCF2P1, PABPC1L2A, OR1E3, PAPPA2, OR11H7, DNAI1, EEF1A1P42, RP11-241F15.5, CTD-3162L10.5, FRZB,
GRIN2A, GRIN2D, UNC5CL, CA15P2, KDM3A, OR52K2, RPE65, TULP1, WRAP53, ZSWIM9, TMEM196, PM20D1, VSX2, RP11-401E5.2, NTRK3, DQX1, MAPKAPK3, SIRPAP1, AKR1B1P7, FMO6P, RPL7P20, TARDBPP2, EEF1A1P27, CFL1P4, SOX14,
OR5AP1P, OR4C6, CCDC134, SCN5A, PDE11A, RBM10, VPS35P1, GARIN2, KLK13, RXFP3, DMAC2, HCFC2, ATXN7L2, HNRNPKP4, MYBPH, SCN7A, PHF2, TM6SF2, DMRTC1, MYLKP1, RP11-347C18.4, SNAP23P1, RP11-66N5.2, SLC35H1

Transcription factor: SOX30 (SRY-box transcription factor 30)
